Gene list: PMC9712627-supp Gr.276409.121 Supplemental Table S8.xlsx-Microglia Gene sets-HAM UP Srinivasan 2021
Species: Homo sapiens
Database: Enrichr library Rummagene signatures
Study: PMC9712627
Set type: gene sets mined from supplementary tables of open-access papers
Resource: https://rummagene.com/

Labelled up (45):
CHCHD5 SMAD7 KCNJ5 EMP2 FBRSL1 ADAMTS13 ATOH8 DPYD APOE RUNX3 FOXP1 ULK3 A1BG ADAM8 TGFBI TSHZ3 GAS2L1 ZNF703 TIMM8B SLC38A7 SECTM1 GYPC PLXNC1 SLC17A9 TTYH3
RHPN2 ARSA TM9SF1 IL15 RFX2 PTPRG LCK STEAP3 SMIM3 RHPN2P1 S100A4 ACD PPP1R14D PHETA1 CBX6 USP49 PSTPIP1 CLDN15 ZNF696 LSR
